Organism: Homo sapiens
Source: Enrichr library Rummagene signatures
Set type: gene sets mined from supplementary tables of open-access papers
Resource: https://rummagene.com/

Labelled down (1743):
CPLANE1, FNBP1, ATP1B3, PAPSS2, KCNJ16, CHKA, PLCG2, PPARA, COPS7A, VDAC1, CRTAP, PAK3, FOXM1, ZDHHC6, GEMIN6, PELI1, EP400, SLC22A5, TDRKH, NMRK1, TMEM14B, KRT18, PTGES3, SIL1, H2AC8,
ANP32B, TJP1, FPR2, NOP56, RGS5, ME3, PRRC2B, FMR1, RFTN1, POFUT1, CCDC92, ZC3H3, CASC3, MCTS1, GRWD1, SEC63, TUBA1A, COASY, CAB39, ETFB, GIT2, TXLNA, ITGA2, ARSA, OVOL2,
BSDC1, SNURF, DHRS7, NCK2, ZNF512B, RNF8, DNAJC28, GINS2, HEPH, PRELP, TSPAN14, TIMELESS, DNAAF1, RNF122, POU6F1, BCL7B, ADAMDEC1, PPP2R5B, PRUNE1, E2F6, CCIN, ATIC, DNAJB6, RPAP2, MACO1,
RPH3AL, UBE2A, CIC, COA3, EIF2AK1, PPP2R3B, HNMT, ERG28, CAT, RPSA2, NDUFB6, SEMA3B, PPP6R1, CASP2, PLEKHH3, NCKIPSD, TEX10, GRB7, ELF4, CAPN2, HMGCR, ZBTB17, PTTG3P, UAP1L1, DDAH1,
CDCP1, DMAC2, TLE1, SUCO, ANKRD26, CD93, CNOT7, KLF8, ITM2B, PCM1, RPS4X, AKR1B10, CDKN1A, UCHL5, ZC3H13, DNMT1, TMEM40, RELA, TMEM51, PAK4, MED4, SH3GLB1, GNRH1, SCARB1, ANXA4,
SFN, SNX7, CUL9, S100A11, RHEB, EBP, MTRF1, PPWD1, TCEA2, PRAF2, AKAP8, B3GAT3, ERO1A, RPL14, MCOLN1, SLC25A1, SETX, FSTL1, CD55, TRAP1, KDM1A, P2RY13, ALG12, FDFT1, POLR2J,
LAMP5, MOB3B, CREB1, UBR5, CTSF, WAC, SELENBP1, NUP85, ECHS1, CD63, FCER1G, DDX10, MRPL13, NOSIP, DNA2, FXYD6, SSX2B, RAE1, TACC1, PNN, ZNF184, CHST8, RHOG, DNAJB1, NENF,
ARSB, MYH10, FAM234B, DPYSL4, WIPF2, TSPYL6, NLGN1, R3HCC1L, RGS2, STXBP3, TTC27, MAP2K5, ANKRD11, HLTF, TOR1AIP1, MPPED2, DFFA, ACLY, UBE2C, REEP5, TCERG1, RPRM, PTTG2, COQ9, SPINT1,
PAFAH1B3, ZBTB3, SPAG7, PGRMC1, MAPK8IP2, SNX11, TIMP4, RWDD2B, ADAMTS8, CHTOP, SNX6, SLC15A3, CXCL9, CYLD, TTC3, SLC27A6, USP1, TUBB4A, SLC19A2, NNAT, MANF, ALDH3A2, DDX17, RBM38, WDR47,
GET1, PROS1, SNRPN, ATOSB, CSAD, KRT23, ELOB, PSMB8, CSF1, FKBP1C, MXD1, TMED5, IARS2, HIGD2B, SOCS1, RNF128, JUND, CDR2, KDR, HNRNPCL1, LMBR1L, STUM, KCNV1, PDHX, RPLP0,
SPRED2, NSMAF, CCDC86, SFT2D2, HERC3, RUVBL2, STXBP2, RNF31, FCGR2B, NOP2, SLC1A2, TRHDE, NVL, CDC50A, ELP1, ZNF804A, IQGAP1, PIN1, RNGTT, YKT6, VAMP1, URB2, AKR7L, PDHA1, PTPN1,
KLHL25, IER3, GEM, NRF1, DYNLRB1, KHDC4, PSMA6, SIGLEC14, BAP1, DNM3, KIDINS220, ERH, TENM3, PRSS8, GSTM2, CSK, LRP2BP, EHBP1L1, ARHGEF15, POLR2G, CIAPIN1, SKIC8, LSM5, TRIM32, PSMG1,
UBE3C, KIF3B, TAX1BP1, COPE, ERGIC3, SLC29A2, WDR6, GTF2E2, PCNA, PNKP, BBS9, PCNX2, P3H1, TMCO6, AOC3, GAK, PLA2G6, HMGN1, BDH1, NNT, HEY1, AKAP17A, LBH, SGCB, H6PD,
DOHH, GFUS, CLCN7, DVL3, CCNB1, CHAF1B, UMPS, TFPI, SLC12A8, CRKL, CD79A, BNIP3, ATP11B, ATG3, GPRIN2, AKT1, FEN1, SPTLC2, TACC3, KLHL24, MED23, KRT17, UFSP2, PSME2, MFSD6,
E2F5, CDK14, LPAR2, CASS4, PAFAH1B1, SCAF8, AKR7A2, EXT1, SEL1L, RALA, TUBG1, PRRG4, RAB20, TFIP11, DNAJA3, RPE, DCPS, CSNK1G1, STAMBP, EIF4EBP1, LHCGR, PTPRR, WDTC1, DACH1, ATP5IF1,
SIRT4, SSX2, CRABP2, DIPK1A, TPCN1, TMEM183BP, MLEC, TPX2, CRMP1, SSX7, CEP164, BECN1, GAPVD1, PLK1, MNDA, HDAC4, CIDEC, CDK19, RPS2, TSPAN12, SNX24, PRX, TRPV2, MAP9, TIPIN,
BBIP1, CREG1, NR2F6, CCS, TRIM29, MFF, ALOX15B, RBM28, COPZ2, TXNRD1, MGST2, CD84, TXNDC9, ZFP36, PCP4, PHC1, SLC16A5, ARNT2, SSX4B, TROAP, TMEM126B, SLC25A20, SQSTM1, RERE, GPALPP1,
TSPO, MYRIP, LTBP3, ARHGAP1, TRAK2, NOC3L, SDC1, MTHFD2, CIRBP, H2BC13, UNC50, TNFRSF21, TNFSF15, NRAS, LNPEP, LACTB2, CASK, NXN, TIMM9, RPRD1A, PLCB1, LRFN3, PSMD4, HSD17B12, RBM15B,
JUN, COPB2, IER5, RING1, WARS1, PCMT1, SLC27A5, CLN6, FZD9, U2SURP, TMEM208, LRRC8E, IL10RB, KIF18B, STOML1, HSPA8, MAPK9, TRPS1, YME1L1, GADD45A, PRSS23, TRA2B, ATRN, ZNF451, RUNDC3A,
TFDP3, NDUFB1, KDELR2, PDZD7, PLEKHM1, ZNF592, TPMT, METTL8, DPH2, TBP, VAPB, PRKAB2, NPTX2, SLC11A2, PLEKHA1, ENTREP3, PCBD1, H1-2, EDN1, ARMC8, PSMD8, TIPARP, NEB, DPM1, PCDH9,
IKBKB, OSTM1, EIF5, TINF2, GTPBP8, SMARCE1, RAI14, BRD3, RAB25, CDCA8, CNIH4, CPTP, MAGOH, PRPF4, CBFA2T3, LAP3, SMPD3, PCLAF, MRPS16, ADK, TP53BP1, KLF3, PSMB4, DENND1B, KEAP1,
PTTG1, OLR1, DUSP3, MCM3, OXSR1, BRD3OS, GRHL2, POLR2J3, AFG3L2, EIF3I, RAB4A, JCAD, NRDC, EPS8L1, ANGEL2, KCNMB2, TSPAN4, LAIR2, NONO, KCNJ3, DYNLL1, PLD2, ASPM, PEBP1, LMNB1,
PIH1D1, PRRX1, DHRS1, RHOB, SYT5, H2AC4, NMB, HIC1, PLXNA3, HNRNPCL4, GTPBP2, AHCTF1, RHOT1, A2M, TP53BP2, PUF60, DAGLA, TFPI2, RRP1B, TBC1D16, PSME3, PSMD9, FBXO7, COL16A1, ZNF629,
LRRC59, CACNA1G, CCDC93, TMEM14C, SPAST, HIGD2A, BRINP1, EIF4H, DERA, S100A4, NET1, SSX3, MCM5, FLI1, FBXO2, CCL4L1, MAP4K4, ATP6V1C1, PPP2R3C, USP47, TFDP1, CSE1L, PRUNE2, TMPRSS3, CAB39L,
APOBR, PPP1R37, ACYP1, USP21, KAT5, PICK1, CALCOCO1, CNP, PLS1, SGF29, TBCB, PYCR1, NUP62, CLASP2, EN1, CEBPB, SUZ12, DNAJC9, EZH1, SORBS2, COA7, TSEN2, FAM20B, MS4A2, VAPA,
DZIP3, SERBP1, STEAP3, CYFIP2, OSGEPL1, RPEL1, SNRPB, IDO1, ELAC2, SMPDL3B, HACD3, DPF1, MCM6, PLPP3, LHFPL2, ACOT9, TXLNG, HOXA5, MINK1, BID, RPL13A, GSTZ1, PSMF1, CDC6, DDB1,
MC4R, FXYD6P3, DSG1, RPS27A, SRSF1, SLC52A2, ATF3, TUBB, PSMC1, ADPRM, MMP2, CHMP6, MYO1F, NME4, HAGH, ERO1B, EBNA1BP2, COG2, NUSAP1, RCN2, SMU1, MAPKAPK2, GJA1, PPP2R5E, CDADC1,
CDK7, NTM, CLIC4, CAST, MYCT1, PBXIP1, HEMK1, MAPK8IP3, PHKB, EPRS1, SLC20A1, ITGB5, PGF, NRDE2, TIMM17A, LYPLA1, ARPC1A, U2AF1, TMEM14EP, NEO1, MAPK7, BAD, NACAD, ADSL, IFRD2,
ITGA5, COG7, MLX, NDC1, ARG2, TPM1, SPI1, LIF, ATMIN, HNRNPC, JPT1, LSM12, NIT1, MVP, DUSP11, SPDL1, LSM4, PMS1, ITGAM, FBXO21, G3BP1, FHOD3, RPL19, ACSL1, PMEPA1,
ICMT, ADAM10, MAN1A1, UBE2Q1, COTL1, ZNF76, TLK2, CDC42EP4, KCNG1, CACNA2D2, MAP7D3, KHDRBS1, RPN1, ALDH4A1, TSPYL1, GNG12, WASHC4, TNK1, KAT6A, CAMTA2, INTS8, MORC3, GPATCH2L, MRPS33, MACF1,
HSD17B10, GTF2H5, PPP2R2A, RAN, SIGLEC5, SLC35B1, NFIC, GALT, KIF22, CD28, RPL13, SHANK2, BLMH, DLGAP5, BNIP3L, HK3, SHLD2, CDR2L, BLCAP, KRT10, TUT4, HMGB2, CHKB, LDHB, HSPA4L,
DHX16, CTNNBL1, ACHE, FICD, CD74, CRIP2, SCN3B, HNRNPR, SUGCT, RFC2, PPARG, SLC7A4, ITGAE, TNPO1, CD163, RBMX, COX6C, RNMT, CTR9, CTSL, ARSJ, TIMP1, STEEP1, GNPDA1, HTATSF1,
THYN1, PSMA4, GALE, VSIG4, ATP5MGL, SHQ1, PPIE, SCAMP2, PLOD3, PLA2R1, FKBP3, SLC38A1, DDAH2, TLCD3A, ADGRE2, RHBDF1, A4GALT, SINHCAF, MORC4, DDR1, SRRM1, NT5M, SCLY, NDUFS8, GPC1,
NIPSNAP1, RHOA, TMEM109, SEMA6D, NR3C2, SLC75A1, MEST, WEE1, HSPB3, ELAVL1, DUSP8, CDIP1, APTX, SNRPD1, RIPK1, TRAF3IP3, ERBB2, FZD1, CLSTN2, STX4, CREBL2, GOLGA1, TAX1BP3, KBTBD11, NCAM1,
TMF1, VPS9D1, LRRC17, IQCE, SIX2, NQO1, UBE2L6, MRPS7, PSMA3, TATDN2, CCL8, ANXA7, CIT, IL36R, HDHD3, NPC2, KLHL18, HAUS3, POLR2I, IFT74, CARF, TOE1, UPP1, NCOA3, MPZL1,
ITPR3, RHOBTB2, MAN2B1, ESRRG, ERC1, ATP6V0B, RNF19A, ATF1, HAUS6, CCL19, RANBP3, MAP4K3, INA, FHL2, VRK1, NID1, RBM34, NAP1L1, FCGR2A, PLVAP, PDZK1IP1, HTATIP2, FMO3, PDS5A, INPP1,
ABCF3, CCND1, FRY, SIRT5, LIPA, ST8SIA4, TRPM1, ATP6V1D, HNRNPCL2, TENT4A, NPDC1, EIF4B, CKS1B, TRIM2, MARCKSL1, PFKFB2, ICAM1, PSMD3, HSPD1, MBOAT7, SEMA4A, COX8A, PCYT1B, APPBP2, ATP1B1,
HNRNPDL, DNAH6, HMGCS1, SLC6A16, JAG1, CHMP7, ICAM5, FRS2, TOP2A, EFCAB14, IPO9, CD2AP, TEP1, YTHDF1, PPP2R5A, DRAP1, UPB1, SRPK2, COLGALT2, TMX4, ALDOA, AARS1, CRK, MBNL2, CCNH,
SUB1, TEDC2, PNMA2, GDF11, ZNF395, ISOC2, SAP30L, SLC37A4, SHOC2, VAT1, RNF43, CD22, PCDH17, RTN2, COQ7, TSC1, COLQ, MRPL12, THEM6, LY6G6C, RABGAP1, TPI1, LGALS9C, YWHAB, LPGAT1,
HMG20B, CHMP1B, ARFIP2, USF2, IRF4, FAM171A1, AURKA, UNC5C, CCL23, GPR4, NXT1, MGAT4B, LRRC32, HK2, KRT8, POLR2K, ACADVL, IRAK4, GSTK1, SSX1, RPL23A, RAB36, GFPT1, LGALS9, CCR5,
CDC25B, RPSA, TBX19, NLRP3, MRPL49, ASCC3, PLGRKT, TBX5, VTI1B, SNRPD3, SLC30A9, FKBP1A, ILK, ACIN1, SSR2, SCAND1, ORAI2, MZF1, BGN, IFT22, CTSV, PSKH1, SLC52A1, CPE, VEGFA,
FBXO9, LRP10, GLOD4, CCND3, AKR1B1, ATF5, NHERF2, CKAP4, OLAH, TRIM13, TMX1, SNF8, RABEPK, SKIC2, P2RX1, NRCAM, ATG12, BPHL, ELOVL6, CCT6B, ARPP19, PGM1, CSRP1, MED22, ZNF142,
FKBP4, MBTPS1, MAK16, STMN1, SF3B3, TNFRSF12A, TRAPPC3, MNAT1, NMT1, HDAC9, CDK10, LAMP2, ATP2B2, SUV39H1, RRAGA, ZDHHC17, DNMT3A, BIN3, BCL2, BDH2, S100A13, TIA1, CYP19A1, UBB, NPRL3,
CHD5, NOP16, GAA, MRPS2, FAR2, DDIT4, ADAMTS3, ADAMTSL2, LBR, POP1, CDK5, CCR4, CDK2, HLA-DQA2, TAGLN, EBF2, ZAP70, PARP6, MCUB, WNK1, MRPL19, CCDC85B, SLC7A7, PDE1B, SS18L1,
FAM8A1, MELK, PSMD10, B3GAT1, DYRK1B, EBAG9, COMMD4, GATA6, E2F4, TMEM97, CHAC1, ADGRE5, TNFAIP8, IRS1, GREM2, POLD4, SLC35H1, COX6B1, NCAPH, CD40, KIF20A, SNRPF, PLA2G15, MTERF4, PMAIP1,
PLXNB3, CAMSAP2, AOC2, TUFT1, CCL4, TRIB3, CUL5, ODF2, RNF167, ITGAV, SKP2, SMARCD2, CLIC5, IL6ST, CBR1, EDN3, LAIR1, HSPB1, UCK2, EDNRA, TALDO1, FOXD2, NCAPD2, CREB3L2, KDM7A,
PTPRU, TAF7, MRPL44, FGD1, LGALS8, METRN, TIMM17B, EGFL6, IGF2R, UBE2S, CLCF1, TP53, KREMEN2, NDRG1, FBXL14, CFAP46, TFAP2C, LGALS1, PMM2, YTHDF2, HEXB, NT5DC3, ICOSLG, PDIA5, DOCK6,
IDH1, AGFG2, OVOL1, EPHB1, FBXO41, GMNN, DFFB, PALB2, KYAT3, ZNF423, PTPN12, SPARCL1, CDC123, PTX3, FPR3, C1QTNF1, BLVRA, MITF, SSX6P, CCNA2, TBR1, SUPT16H, ENTPD1, CCNB2, CHEK2,
PDCD5, ACAD8, CDC25A, DTL, TPRKB, HAT1, OIP5, TMED10, HOXB5, CANT1, VPS13B, GOLT1B, TMEM39B, CDC20, SALL2, EPAS1, HIF1A, ATG2A, PARP1, RPLP0P6, CAPN3, CD320, ALDH7A1, KDM3A, SSX8P,
STAU2, AURKB, CFAP410, NT5DC2, NPEPL1, CCNE2, TOPBP1, USP48, TRIM46, CCT5, SRSF6, RAPGEF4, PFN1, ABCG2, UFM1, SPC25, BTG2, HYAL4, C2CD5, SLC38A2, TRIP11, POP4, S100A6, LEPR, PEX5L,
DDX18, ITGB2, ANGPT2, HOXA10, SCP2, SERPING1, PGAM4, SEMA6C, MRTO4, TRPC6, TLE3, PTPRK, MMP27, SLC9A8, COL4A5, MIF, LRBA, EXOSC9, GGH, KLRG1, ADH5, TM9SF3, ZBP1, MMP17, SIRT2,
SLC5A1, PSRC1, SACM1L, RSPH14, NOL3, GOLGB1, TLR5, SLC9A2, GPR137, OLA1, TYMS, TMEM14DP, PIP4K2B, RGCC, XPNPEP1, CCN5, JPH2, HCLS1, LARP1, ALOX5, DNAJC24, STUB1, CCT6A, DLD, REST,
NSDHL, CYP27B1, STK4, DYM, PHGDH, PSIP1, COL4A1, ACACA, BRCA1, MED9, G6PC3, IDUA, UNC13A, VGLL4, MAP2K2, COG5, VPS45, RPS15A, SHB, NAGPA, DDX39A, CORO1A, NR1H2, POLR2J2, MICAL3,
PXDC1, EDIL3, TRIT1, ATP5PD, EFNA5, CCL2, MBTPS2, SMC4, NOLC1, RUVBL1, CA5B, AFAP1, MXD4, MRPL23, DPT, AATF, STK25, TMCC1, NIPAL3, PHF21A, SDHC, CDKL3, GTSE1, CD7, LMCD1,
KPNA2, TCF7L2, SLC8A1, TFG, NUP88, GNAS, KERA, USP7, DDX50, PLK4, SOS1, GABRA5, TOMM34, STX12, HROB, CLK3, ZNF609, NRP2, CNDP2, PPIC, UQCRQ, PTPRC, ZNF143, PEG10, KIF2C,
SUPV3L1, TRAPPC6A, IDS, CEP295, PTP4A2, RCBTB2, B4GAT1, TOR1A, CLSTN1, DUT, PIGR, RUBCN, GRB2, VPS16, AKAP17BP, TMCO1, OXA1L, THBS3, AKR7A3, HDAC2, AGPAT5, PTOV1, TM9SF2, UQCRC1, MOB1A,
CASKIN2, EZH2, FBXL6, PDGFRB, MARCKS, TCF21, DDB2, DHX40, TOX3, TESK1, OXLD1, MPST, RFNG, SPON2, UBP1, HIRA, ID1, CCPG1, NRGN, INSIG1, KLHDC2, SYK, ANKMY1, CCDC88A, HYOU1,
LIG1, ACE, NR4A2, INPP4A, ATPAF2, SLC7A5, MFAP5, FBLN2, HPCA, HDAC1, MPV17, WDR48, KCND1, COPZ1, ANAPC5, PDSS2, CROCC, CDK4, PLEKHG6, ASS1, MIEF1, SLC2A5, MBNL1, IARS1, CHERP,
MCM10, BIRC5, ASB6, NDUFA5, TRDMT1, RAB6B, PGAM1, GCDH, TNFRSF17, CCT4, UVRAG, TMEM50A, CDK1, CNIH1, SELENOP, NUDCD3, NPC1, RPS3A, MAX, CKS2, TMEM35A, CACNA1C, OAZ1, RTN3, ACTB,
BMP5, SYPL1, CRYBG3, CDCA4, BASP1, FOXA2, KCTD5, RPA1, ZNF32, HK1, NFATC1, MAN2B2, ME2, CDK11A, F2R, PYHIN1, NRIP1, RND3, ENAH, PSMB10, DAG1, UGDH, SLC2A6, ADI1, NFYC,
ADAM9, EDEM1, SLIT3, BUB1, GADD45GIP1, XPNPEP3, CDC23, PAICS, SNRPE, ADM, ATP5MG, G6PD, BUD23, C6, FIS1, XPO1, RNPS1, SMNDC1, QKI, TNF, CORO1C, ALDH1B1, SCRN1, SLC6A2, TOMM70,
MCUR1, MDH1, IFNAR1, EIF3B, JMJD6, ZFP36L2, AGPAT4, GALNT11, NCF2, CCL4L2, GLB1L, CD44, FUT1, ILKAP, CTCF, ECD, TREM2, ABHD18, HPRT1, TMEM183A, MRPL58, AKR1B15, AOX1, ATP5F1E, MATCAP2,
PTPRN, CDH13, PHF10, PNO1, RBM26, HNRNPM, CDKN3, TEK, SORD, RNASET2, CORT, SSX5, SSX4, NEK2, CDH2, NUP93, PTK2, PES1, PSMB9, LRPAP1, PNP, RBPMS, OSBPL3, EIF3H, KDM2A,
CPNE3, TMX2, KCNJ6, SMYD3, GABARAPL2, ASL, BAG3, SLIT2, PERP, GTF2A2, ENOPH1, MTCH1, KL, CAV1, HAS2, POLR1F, CLTC, SULF1, ZWILCH, PRKACA, MYO1D, ACSF2, PARP11, CAMLG, NFIB,
SZT2, CLCN2, DHX57, ACKR4, NUDT9, NFATC2IP, CASD1, STIM1, TERF2IP, TPST2, CEP162, CCL15, TRIB1, MRPS15, NDUFA10, TSEN34, KCND3, CALD1, GRIN2C, ZNF771, SPRY4, ASAP3, KANSL1L, TGFB3, CPLX2,
PSMG2, ASB9, UBE2E1, EIF4G2, ZKSCAN8, NAA10, INTS7, CDC42, MCPH1, PRMT5, MCCC2, NOAZFP, FAT1, PWP1, CSNK1A1, ANG, PSMB3, ZBTB33, CLEC5A, FCGR2C, GNAI2, TBC1D15, WRN, PARP3, RPS6KA1,
USP15, UBR7, POLE2, ZXDC, PARP2, RPIA, TUBA4A, PRDM13, RIT2, CYCS, CTNND1, DECR1, HOMER2, AKAP7, HABP4, TRIM31, AP1G2, CIAO3, SDHB, TBPL1, ZNF710, USO1, ARHGEF16, FBL, MYCBP,
RAC3, RPS19, TEX2, AASDHPPT, SACK1E, TAF13, BANF1, FAM216A, TWF2, CAMK1, TSPAN3, PRCP, USP22, INPP5K, TLE2, ATG5, PDE4DIP, CDK11B, MTCL2, CPQ, SRI, CUX1, USP14, CAPN1, PEPD,
CETN3, SPIDR, NSL1, TCF3, AP4S1, CHAF1A, HLA-DQA1, DNM2, SLC49A3, PSME1, MLLT11, SH3GLB2, PARK7, ITGB1BP1, CALU, DMPK, HADHA, BZW1, MCOLN3, MYBPH, SNAPC1, MAPK1IP1L, PHB2, ZBTB22, DCTD,
SSX9P, CBX7, NAGA, HJURP, GDF15, CCP110, ATP5F1EP2, LGALS9B, PRDX4, ELK3, APEX1, CD9, PLA2G4A, DPYSL2, PSMD11, MAP3K7, SLAMF8, ATP7A

Set: PMC9886283-Table1.XLSX-target Module Dn symbol-Unnamed 8
Study: PMC9886283
